Organism: Drosophila melanogaster
Source: Alliance of Genome Resources curated wild-type expression

Genes expressed here (2):
- Con (Connectin): (embryonic stage, immunohistochemistry) PMID:1505024; (embryonic stage, RNA in situ) PMID:1505024
- slou (slouch): (embryonic stage, immunohistochemistry) PMID:1980118

Structure: muscle cell of abdominal 7 dorsal transverse muscle 1
Any muscle cell (FBbt:00005074) that is part of some abdominal 7 dorsal transverse muscle 1 (FBbt:00058745).
Identifier: FBbt:00000944
Synonyms: A7 DT1 cell
Parent terms: is a muscle cell of A1-7 dorsal transverse muscle 1; is a abdominal 7 transverse muscle cell; part of abdominal 7 dorsal transverse muscle 1
